Organism: Macaca mulatta
Source: Gene Ontology annotations
Aspect: biological process
Evidence codes: IBA biological aspect of ancestor; IEA electronic annotation

Genes annotated directly (2):
- KANK2 (KN motif and ankyrin repeat domains 2): involved in, IBA; IEA
- CDK2AP2 (cyclin dependent kinase 2 associated protein 2): involved in, IBA; IEA

Genes annotated directly: involved in, IBA (5):
CDKN1B, CDKN1C, RB1, RBL1, RBL2

Genes annotated directly: involved in, IEA (17):
BRD7 APC GPNMB KLF4 DACT1 CRLF3 E2F7 ZNF655 FHL1 CDC73 ACVR1 LOC709988 TFDP3 DCUN1D3 DLG1 CDKN2D INHBA

Further genes annotated to more specific terms (10):
CCND1, TP53, PLK3, RFWD3, RPA2, WAC, RPS27L, SDE2, PRKDC, FBXO31

GO term: negative regulation of G1/S transition of mitotic cell cycle
Any signaling pathway that decreases or inhibits the activity of a cell cycle cyclin-dependent protein kinase to modulate the switch from G1 phase to S phase of the mitotic cell cycle.
Identifier: GO:2000134
Parent terms: is a negative regulation of mitotic cell cycle phase transition; is a negative regulation of cell cycle G1/S phase transition; is a regulation of G1/S transition of mitotic cell cycle
Regulates: negatively regulates G1/S transition of mitotic cell cycle
Child terms with annotated genes: mitotic G1/S transition checkpoint signaling (10)
